# RI1

Organism: Homo sapiens
Source: Harmonizome dataset CCLE Cell Line Gene CNV Profiles
Set type: cell line
Association: gene-cell line associations by copy number variation of gene across cell lines
Measurement: copy number variation by microarray

High copy number (950):
KDSR, PHLPP1, BCL2, SERPINB3, SERPINB5, SERPINB4, SERPINB7, VPS4B, ATP8B1, SERPINB13, SERPINB12, SERPINB11, LINC01630, MEX3C, MIR122, MIR3591, ALPK2, OACYLP, ZNF532, MALT1, LMAN1, CPLX4, GRP, RAX, SEC11C,
CCBE1, PMAIP1, MIR4319, ARK2N, HAUS1, ATP5F1A, ARK2C, SETBP1, ELOA3BP, ELOA2, ELOA3DP, ELOA3P, KATNAL2, PIAS2, HDHD2, NARS1, FECH, LOC100505549, IER3IP1, LOXHD1, RGS7, SNORA37, CCDC68, MBD2, C18orf54,
POLI, STARD6, RAB27B, DYNAP, MIR4529, TCF4, CCDC38, NEDD4L, PIGN, RELCH, TNFRSF11A, ZCCHC2, RNF152, CDH20, MC4R, MBD1, CFAP53, CXXC1, ZBTB7C, MIR4320, RPL17, SNORD58A, MIR1539, SNORD58C, SNORD58B,
SKA1, MAPK4, C18orf32, RPL17-C18orf32, ACAA2, SCARNA17, MRO, ME2, MYO5B, ELAC1, LIPG, SMAD2, MIR4743, MIR4744, SMAD7, DYM, CTIF, BOD1L2, ONECUT2, ST8SIA3, LINC-ROR, DCC, TXNL1, LOC100505474, ST8SIA5,
WDR7, LINC00550, ATXN8OS, LINC00348, SLC14A1, SLC14A2, EDNRB, SIGLEC15, PSTPIP2, EPG5, PLEKHA6, PCDH9-AS2, PCDH9-AS3, LINC00331, MIR3665, SCEL, SLAIN1, LINC00446, SDK1, SRP54, KLHL1, NDFIP2-AS1, RBM26-AS1, MYCBP2-AS1, KIR3DL1,
ACOD1, BTF3P11, SLITRK1, RNU6-69P, FBXL3, CLN5, SLITRK6, TMEM132D, POU4F1, OBI1, LINC00333, DACH1, NDFIP2, CNTNAP5, LINC00351, RBM26, SPRY2, KCTD12, MYCBP2, CTAGE11P, LINC00381, KDELR1, SYNGR4, CYTH2, LMTK3,
NTN5, DBP, CA11, RPL18, SPHK2, SACK1E, SPACA4, BCAT2, FUT2BP, CGB1, NTF4, CGB2, C19orf73, CGB7, SNAR-G2, SNAR-G1, CGB5, LIN7B, CGB8, KCNJ14, GRWD1, GRIN2D, HRC, TRPM4, PPFIA3,
UCHL3, LMO7DN, LINC00347, FTL, HSD17B14, BAX, LMO7, DHDH, NUCB1, LHB, RUVBL2, CGB3, GYS1, TBC1D4, SNRNP70, KCNA7, EMP3, CABP5, PLA2G4C, ODAD1, TMEM143, ZNF114, SNAR-C4, SNAR-C3, TPRX1,
CRX, SULT2A1, CARD8-AS1, LIG1, SNAR-C1, SNAR-A2, SNAR-C5, SNAR-A13, SNAR-A1, SNAR-C2, SNAR-A12, RASIP1, MAMSTR, IZUMO1, FUT1, FGF21, FUT2, LINC00433, MIR4324, SIGLEC16, SIGLEC11, BORA, MZT1, DIS3, PLEKHA4,
PPP1R15A, EIF2B1, KIR2DL4, OBI1-AS1, NAPSA, KCNC3, KLK5, KLK6, KLK7, KLK4, ELSPBP1, BSPH1, SELENOW, EHD2, MYH14, LINC00353, CARD8, SNAR-B1, SNAR-D, SNAR-B2, MIR4749, PNKP, ZNF473, CD37, DKKL1,
TEAD2, IZUMO2, PIBF1, RAB39A, KLK11, KLK9, KLK8, KLK10, KLK12, CTU1, SIGLEC7, FUZ, PTOV1, PTOV1-AS1, MED25, SIGLEC17P, CD33, SIGLECL1, SIGLEC8, TULP2, FLT3LG, SLC17A7, ALDH16A1, PIH1D1, GFY,
PTH2, KASH5, KLK3, KLKP1, KLK2, GPR32, TMEM277P, SNORD88C, SNORD88A, ACP4, SNORD88B, C19orf48P, KLK1, MYBPC2, ASPDH, LRRC4B, JOSD2, SYT3, NR1H2, EMC10, SPIB, POLD1, GARIN5A, SNAR-F, C19orf81,
NAPSB, BIN1, MIR3191, MIR3190, PCDH9, BBC3, MEIS3, BICRA, C5AR1, C5AR2, INAFM1, CCDC9, DHX34, COMMD6, SLITRK5, MIR4500, RPL13A, MIR150, SNORD35A, SNORD32A, RPS11, SNORD34, SNORD33, SNORD35B, MIR4500HG,
MACROD2, KLF12, RRAS, SLC6A16, PRRG2, PRR12, ZNF473CR, KLK14, KLK13, SIGLEC9, AP2A1, IGLON5, ETFB, CLDND2, VSIG10L, C19orf84, LIM2, NKG7, SIGLEC10, LOC100129083, CEACAM18, GTF2H3, MIR4751, ATF5, ARHGAP35,
TMEM160, MIR125A, MIRLET7E, MIR99B, SPACA6, CLEC11A, SHANK1, MIR5088, ADM5, ZC3H4, IRF3, SCAF1, ZNF17, VN1R1, ZNF749, SAE1, NOSIP, ZNF667-AS1, ZNF471, CPT1C, SNAR-E, TRAPPC2B, ZNF543, ZNF547, ZNF548,
ZNF304, AP2S1, PEG3-AS1, PEG3, ZNF460, MIMT1, KPTN, LINC01530, ZNF541, VRK3, TSKS, SIGLEC6, SIGLEC12, KLF5, MIR643, ZNF766, ZNF480, LINC00559, NUP62, NPAS1, ZNF610, FCAR, AKT1S1, TBC1D17, MIR4750,
ZNF416, ZIK1, ZNF530, ZNF134, ZNF154, ZNF586, ZNF773, ZNF550, ZNF551, ZNF671, ZNF776, ZNF417, HAS1, FPR1, PRMT1, BCL2L12, ZNF419, ZNF772, FCGRT, ZNF835, SMIM17, ZNF667, FKRP, STRN4, SLC1A5,
PNMA8B, CALM3, PPP5D1P, GNG8, DACT3, PTGIR, DACT3-AS1, GPC5-AS1, ZIM2, AURKC, ZNF805, NAPA-AS1, NAPA, ZNF175, SLC8A2, PRKD2, MIR320E, NCR1, NLRP7, ZIM3, DUXA, IL4I1, ZNF544, PNMA8A, CCDC8,
USP29, SMAD4, PPP2R1A, ZNF600, ZNF611, FKBP1AP1, ZNF137P, ZNF587B, ZNF587, ZNF814, MIR5583-2, MIR5583-1, ZNF701, ZNF83, ZNF528, ZNF880, SIGLEC5, ZNF552, ZNF211, ZSCAN4, ZSCAN1, ZNF582, ZNF135, ZFP28, ZNF542P,
TPGS2, ZNF583, ZNF582-DT, RCN3, ZNF320, ZNF8, NOL4, ZNF264, MIR622, ZNF329, KC6, ZNF274, LOC646862, ZNF584, BIRC8, FAM90A27P, SYT4, PIK3C3, ZNF836, FPR2, NLRP5, ZNF160, NLRP2, ZNF534, KLK15,
LOC100128398, ZSCAN22, ZNF808, ZNF418, ZNF549, MIR4754, ZNF497, A1BG, A1BG-AS1, ZNF837, ZNF577, ZNF816, ZNF470, ZNF628, NAT14, ISOC2, UBE2S, SHISA7, ZSCAN18, RIT2, ZNF702P, SLC27A5, ZBTB45, GP6, VN1R4,
VN1R2, ZNF845, ZNF677, ZNF221, ZNF765, ZNF525, ZNF226, ZNF132, ZSCAN5B, GALP, ZNF415, ZNF347, ZNF444, NANOS2, NOVA2, ZNF233, PPP5C, GIPR, MIR642B, MIR642A, MIR330, EML2-AS1, EML2, QPCTL, SNRPD2,
PGLYRP1, MIR769, CCDC61, HIF3A, ZNF613, INO80C, ZNF256, VASP, PPM1N, C19orf18, ZNF606, FOSB, RTN2, OPA3, FPR3, GPR4, NLGN1, ZNF578, SNORD23, NOP53, LINC00410, FIZ1, ZNF579, SBK2, SBK3,
ZNF397, ZSCAN30, TMEM86B, ZNF24, ZNF271P, ZNF396, PPP6R1, HSPBP1, TMEM150B, BRSK1, RPL28, DKFZP434J0226, COX6B2, TMEM238, GARIN5B, TMEM190, IL11, KMT5C, IGFL2, IGFL3, IGFL1, IGFL4, C18ORF21, CXCL17, CNFN,
LIPE, CIC, PRR19, PAFAH1B3, TMEM145, MEGF8, FBXO46, SIX5, LOC388553, DMWD, DMPK, SSC5D, FHOD3, LILRP2, ZNF324, ZNF446, MIR3975, ZNF223, ZNF284, ZNF222, ZNF155, ZNF324B, LOC100505715, ZNF45, ZNF404,
ZNF234, CELF4, SYMPK, NLRP13, ZNF71, NLRP8, PSG9, ZNF787, TRIM28, CHMP2A, UBE2M, EPS8L1, ZNF227, FOXA3, RDH13, ZNF235, ZNF112, IRF2BP1, MYPOP, ZNF649, POLR1G, ERCC1, KIAA1328, ZNF616, DTNA,
CYP2A13, KLC3, ERCC2, NLRP4, TPM3P9, SLC39A6, ELP2, CYP2F1, ZNF524, NLRP11, ZNF180, ZNF229, ZNF816-ZNF321P, CENPBD2P, CEACAM20, MIR187, MOCOS, B9D2, EXOSC5, TMEM91, CEACAM1, CEACAM8, RSPH6A, GSK3A, ERF,
LILRB1, LILRB4, MIR4318, ZNF865, ZNF526, DEDD2, ZNF321P, ZNF225, LOC100379224, ZNF224, GALNT1, MARK4, CKM, BLOC1S3, EXOC3L2, ZNF230, ZNF283, IRGC, SRRM5, CADM4, ZNF576, ZNF575, ZNF428, ETHE1, PLAUR,
IRGQ, PINLYP, XRCC1, ZNF574, GRIK5, ZNF813, ZNF761, TNNT1, PSG7, PTPRH, DNAAF3, SYT5, TNNI3, MAPRE2, ZNF580, CCDC106, U2AF2, ZNF581, ZSCAN5A, ZNF841, ZNF614, ZNF350, PPP1R13L, ZNF665, AXL,
HNRNPUL1, CCDC97, MIR4323, LOC100505622, POU2F2, CYP2G1P, ZNF784, MZF1, LOC100131691, BCKDHA, B3GNT8, ERICH4, DMAC2, TGFB1, CEACAM7, LILRA1, VSTM1, LINC00662, LINC00379, TARM1, PHLDB3, LYPD3, ATP1A3, RABAC1, GEMIN7,
TRAPPC6A, ZNF296, CLASRP, PPP1R37, NKPD1, SMG9, KCNN4, LYPD5, OSCAR, CYP2S1, CEACAM22P, PPP1R12C, MIR19B1, MIR19A, MIR18A, MIR17, MIR17HG, MIR20A, MIR92A1, DMRTC2, RPS19, CD79A, LYPD4, ARHGEF1, ZNF28,
CEACAM3, PSG2, PSG3, GPC5, PSG6, LOC284344, TEX101, MYADM, CEACAM21, CEACAM5, CEACAM4, LILRA2, KIR3DX1, PRG1, CD177, LAIR2, CYP2B6, NDUFA3, IGSF23, EPN1, ZNF432, DPRX, PSG4, ZNF615, LOC284379,
NUMBL, COQ8B, MIA-RAB4B, MIA, EGLN2, RAB4B, RAB4B-EGLN2, MIR520D, MIR517B, MIR520G, MIR518A2, MIR518D, MIR516B1, MIR517C, PSG11, MIR518E, MIR521-1, MIR522, MIR519A1, MIR520H, MIR518A1, MIR516A1, MIR527, CACNG6, MIR935,
CACNG8, SULT2B1, APOL1, LENG1, CNOT3, TMC4, HNRNPA1P10, MBOAT7, RELB, TFPT, PRPF31, PSG1, MIR512-1, MIR512-2, MIR498, MIR1323, MIR515-1, MIR519E, MIR515-2, MIR520E, MIR523, MIR520B, MIR517A, MIR520F, MIR519D,
MIR520A, MIR525, MIR519C, MIR520C, MIR526B, MIR1283-1, MIR518F, MIR526A1, MIR524, MIR518B, MIR518C, MIR521-2, MIR1283-2, MIR516A2, APOC4, APOC1P1, APOC4-APOC2, APOC2, CLPTM1, MIR4531, MIR519A2, TSEN34, CYP2A6, ARHGAP11B, ITPKC,
ACTMAP, ZNF331, SNRPA, CYP2B7P, MIR516B2, MIR526A2, CEACAM6, CACNG7, PRKCG, LILRA3, PCAT19, CDC42EP5, LENG9, LENG8, LAIR1, LINC00907, LILRA4, NLRP12, MIR371A, MIR371B, MIR372, MIR373, LILRB5, GUSBP15, MIR519B,
MYH9, MIR924HG, APOC1, PVR, ZNF468, LILRA5, LILRB2, NLRP9, APOE, CEACAM19, RPS9, RPRD1A, TTYH1, PSG5, CEACAM16, MIR4752, NECTIN2, TOMM40, BCAM, CYP2A7, BCL3, CBLC, RPS5, BLVRB, SMA4,
GTF2H2B, SMN2, SMN1, SERF1B, SERF1A, PSG8, LTBP4, SERTAD3, LINC03103, SHKBP1, SERTAD1, PRX, HIPK4, PLD3, LOC727896, LPIN2, C19orf47, MIR641, CCNP, TTC9B, EMILIN2, UQCRFS1, ZNF829, DLGAP1-AS3, RBFOX1

Low copy number (733):
VMP1, NECTIN3, CCDC32, THOP1, TTYH2, ZNF423, RAMP1, NBPF4, TCEAL4, RAB40A, TCEAL1, TCEAL3, MGC2889, ATP13A5, PLAAT1, TPRG1-AS2, OPA1, OPA1-AS1, MORF4L2, TMEM31, MORF4L2-AS1, SNAR-I, TMEM207, GMNC, RNU6-76P,
LPP-AS2, FLJ42393, CLDN1, MIR944, CCDC50, PYDC2, ATP13A3, GP5, ATP13A3-DT, LSG1, FAM43A, LINC00887, HES1, LOC647323, DPPA2P3, CLDN16, SIM1, HTR1B, FHIT, OSTN, TMSB15B, PLP1, ZCCHC18, FAM199X, H2BW2,
SLC25A53, LOC286437, TPBG, IBTK, RIPPLY2, CYB5R4, LRRC15, CPN2, POU3F2, IRAK1BP1, PRDM13, CCNC, HMGN3-AS1, HMGN3, MYO6, ELOVL4, LCA5, TBX18, UTS2B, LRG1, PLIN4, DCLK1, P3H2, MB21D2, DPP9,
DPP9-AS1, TIPE1, MYDGF, IMPG1, TMIGD2, SHD, FSD1, MPND, STAP2, TENT5A, GLRA4, RAB9B, PRSS35, RWDD2A, PGM3, LOC100506023, MRAP2, LOC100507391, LOC646762, FBXL4, EBI3, ANKRD24, SIRT6, CREB3L3, COQ3,
PNISR, SPOCK3, NDUFAF4, MCHR2-AS1, MCHR2, TPRG1, TSTD3P, PHIP, PLIN3, TICAM1, MIR7-3HG, MIR7-3, SH3GL1, MIR4746, MIR2113, SEMA6B, SNAP91, CEP162, MIR4643, YJU2, DOP1A, MMS22L, USP45, MANEA, OSBPL10,
HEY2, C6orf58, HDDC2, LOC643623, KIAA0408, MTCL3, RNF146, RSPO3, NT5E, TTK, ARRDC5, SMPDL3A, FABP7, CLVS2, RNF217-AS1, CHAF1A, PLIN5, ACAP2, HINT3, TRMT11, SNORD50A, SNHG5, SNORD50B, SYNCRIP, UBE3D,
ME1, TMEM44-AS1, GJA1, FAXC, UFL1, FHL5, CENPW, GJA10, CASP8AP2, SRSF12, PM20D2, PNRC1, GABRR1, LYRM2, MDN1, ECHDC1, STX7, SNX14, ATG5, SERINC1, HDGFL2, RNF217, RPS6KA2, PRSS2, TAAR5,
TAAR3P, SNORA33, SNORD100, SLC18B1, RPS12, SNORD101, LINC00326, TAAR6, TAAR8, RRAGD, MIR4465, LMNB2, TIMM13, LSM7, SPPL2B, LINC01312, TCF21, GADD45B, LINGO3, OAZ1, JSRP1, PEAK3, SGTA, SLC39A3, DIRAS1,
TMEM44, VNN2, VNN3P, MAP2K2, MIR3662, BCLAF1, MTFR2, GPR63, MIR4464, POPDC3, UBE2J1, NMBR, LIN28B-AS1, LINC01621, ADAT2, PEX3, RNGTT, FUCA2, ATP13A4, HYMAI, SF3B5, MIR3668, MTRES1, CACTIN-AS1, TBXA2R,
GIPC3, DAPK3, MIR637, HSF2, LOC643802, TMEM244, ARHGAP18, TJP3, MATK, RAX2, APBA3, MRPL54, NMRK2, CACTIN, PIP5K1C, LOC100132735, NHSL1-AS1, CCDC28A, TAAR2, TAAR1, CITED2, CYLD, TAAR9, DOHH, TEKTIP1,
MFSD12, HMG20B, TMPRSS9, VNN1, LINC01010, ALDH8A1, AKTIP, HMGA1P7, SLC2A12, PRDM1, GNA15, S1PR4, NCLN, FUT9, POPDC1-AS1, SLC35A1, RARS2, AKIRIN2, SPACA1, VTA1, LINC01590, LIN28B, ASCC3, LOC645434, LOC285740,
EPHA7, MAP3K7, LTV1, HTR1E, TLE6, SLC35D3, IL22RA2, OLIG3, LINC01277, CGA, SMLR1, GJB7, QRSL1, HACE1, CRYBG1, ATCAY, SMIM24, LOC100507462, ABRACL, REPS1, LOC100130476, FZR1, NOD2, SNX20, CNEP1R1,
ADCY7, HEATR3, BRD7, ZFR2, SALL1, XXYLT1, ANKRD6, CNR1, PBOV1, TLE5, RPGRIP1L, MYB, CELF5, BCKDHB, ORC3, TPD52L1, LINC01013, ADGRG6, THEMIS, ZC2HC1B, MIR3692, SH3BGRL2, CCN2, CTAGE9, OR2A4,
ZNF556, ZNF554, ZNF555, ZNF57, ZNF77, ENPP1, NHEG1, STX11, ARG1, ZBTB7A, SMIM8, RTN4IP1, SNORD37, EEF2, UBXN6, LOC100287632, BRD7P3, PLN, VGLL2, NUS1, PERP, RFX6, BEND3, HEBP2, MIR3145,
AHI1-DT, ECT2L, TNFAIP3, HECA, TSG1, TOX3, LINC00919, TBPL1, PDE7B, RAB32, KATNBL1P6, CFAP206, MYCT1, FBXO5, MTRF1L, VIP, MED23, PLAGL1, ENPP3, MIR4466, LOC153910, ASF1A, IL20RA, RFPL4B, LOC285762,
CCN6, TUBE1, FAM229B, PIAS4, AMD1, GTF3C6, RPF2, SLC60A2, GPR6, TRAF3IP2-AS1, TRAF3IP2, DDO, SLC22A16, SAMD3, RSPH4A, TSPYL4, GPRC6A, ZUP1, FAM162B, KPNA5, HS3ST5, AHI1, COL10A1, NT5DC1, SEC63,
TENT4B, LINC02911, CASC16, EPM2A, DCPH1, RMND1, ARFGEF3, ZBTB2, TBC1D32, NOX3, CLDN20, TFB1M, CALHM6, CALHM5, MAS1, ZNF292, PDSS2, SERAC1, PHACTR2, GTF2H5, TMEM242, MCM9, LAMA4, PEX7, AKAP12,
FBXO30, AKAP7, MIR548B, GSTM2P1, SLC16A10, PRKCA, APEH, MST1, REV3L, ZBTB24, CD164, SMPD2, PPIL6, MICAL1, CDC40, RWDD1, NR2E1, OSTM1, CDHR4, TPI1P3, GMPPB, AMIGO3, RNF123, MIR5193, INKA1,
UBA7, MON1A, MST1R, CAMKV, ULBP3, CDK19, RAET1G, ULBP2, ULBP1, RAET1K, RAET1E, LRP11, FRK, IL1RAP, MANF, RBM15B, ABHD14B, RRP9, PCBP4, GPR62, RPL29, ABHD14A, ACY1, PARP3, TSPYL1,
IQCF1, IQCF5, ABHD14A-ACY1, IQCF2, CALHM4, LOC729603, TCP1, PNLDC1, SNORA20, MRPL18, SNORA29, IYD, AIRN, LOC100129518, ACAT2, C6orf163, HBS1L, KLHL32, SESN1, CEP57L1, POPDC1, ADGB, SYNJ2-IT1, NUP43, RGS17,
TRAIP, LOC100128176, LINC00696, POC1A, BSN, BSN-DT, HIVEP2, L3MBTL3, NHSL1, CCDC162P, PPIL4, GOPC, DCBLD1, FAM184A, LOC100422737, SNX3, IP6K1, RBM5-AS1, RBM5, HYAL3, NAA80, IFRD2, RAET1L, MIRLET7G, MROCKI,
MARCKS, TWF2, ALAS1, PPM1M, TLR9, GNAI2, HDAC2, SEMA3B, LSMEM2, RAET1E-AS1, LOC100507557, CNKSR3, NKD1, DCAF1, IQCF6, IQCF4P, IQCF3, GRM2, TRAPPC3L, LPAL2, TIAM2, WTAP, WNT5A, RBL2, STIMATE-MUSTN1,
STIMATE, MUSTN1, SNX9, DYNLT1, EPB41L2, MAN1A1, IFNGR1, MIR3918, FYN, BACH2, ARMC2, DUSP7, KATNA1, ZC3H12D, SUMO4, GINM1, TLE2, CHD9, PCMT1, SYTL3, LINC00222, RAD54L2, STXBP5, SLC22A3, SLC38A3,
GNAT1, SEMA3F, MIR3938, ACTR8, SELENOK, HYAL2, TUSC2, TMEM115, NPRL2, CYB561D2, ZMYND10, RASSF1, NFIC, ADAMTS9-AS2, IGF2R, GNA11, SLC22A1, LRTM1, SNORD19, SNORD69, SNORD19B, SPCS1, NEK4, OSTCP1, GPR139,
GRM1, SYNJ2, TMEM181, MAP3K5, FIG4, AK9, DAG1, TAB2, CCDC170, METTL24, AIG1, TASOR, DENND6A, C3orf18, HEMK1, MIR4787, ARHGEF3-AS1, ARF4, ASB14, EZR, IL17RB, HYAL1, GLYCTK, MIR135A1, RBM6,
PDHB, ESRG, TEX264, KCTD6, ACOX2, RPP14, APPL1, FAM107A, SCAF8, SLC22A2, CACNA2D3-AS1, TNNC1, SEMA3G, LOC440040, ERC2-IT1, ITIH1, GNL3, GLT8D1, TAGAP, UQCC5, NT5DC2, NISCH, STAB1, ITIH4, RFT1,
PLG, CISH, SOD2, OPRM1, PRKCD, PKIB, GABRR2, PDE12, SLMAP, AFG1L, WDR82, DCP1A, DSE, PXK, AGPAT4-IT1, RSPH3, FOXO3, DNASE1L3, SLC35F1, UST, MAPKAPK3, SHPRH, MAP3K4, FNDC1, ESR1,
WASF1, LCE3D, ITIH3, HESX1, DNAH12, CHDH, ABHD6, PLEKHG1, DNAH1, FAM3D, FTO, SAMD5, AGPAT4, LINC00602, LAMA2, IPCEF1, CACNA2D2, SPATA12, BAP1, LINC02901, CFAP20DC, AMY2A, EYA4, PBRM1, TBXT,
PRR18, SFT2D1, MPC1, LOC100289495, PREP, MIR1913, PHF7, TRIM48, MAP7, ROS1, TKT, PPP1R14C, UTRN, LATS1, TULP4, RPS6KA2-IT1, IL17RD, CEP85L, LINC02880, C6orf118, TMEM200A, LINC00473, LPP, SOBP, FLNB,
CAHM, LPA, MIR3939, CCDC66, DKFZp451B082, ARID1B, SCML4, GPR31
